Organism: Homo sapiens
Source: miEAA, GO Annotations indirect mature

microRNAs (308):
hsa-miR-106a-3p hsa-miR-106a-5p hsa-miR-106b-5p hsa-miR-10a-5p hsa-miR-10b-5p hsa-miR-1182 hsa-miR-1207-5p hsa-miR-122-5p hsa-miR-124-3p hsa-miR-1245a hsa-miR-1250-3p hsa-miR-1264 hsa-miR-127-5p hsa-miR-1273h-5p hsa-miR-1277-5p hsa-miR-1285-3p hsa-miR-129-5p hsa-miR-1304-3p hsa-miR-1307-3p hsa-miR-130a-3p hsa-miR-130a-5p hsa-miR-130b-3p hsa-miR-1321 hsa-miR-1470 hsa-miR-148b-3p
hsa-miR-149-3p hsa-miR-149-5p hsa-miR-150-5p hsa-miR-153-5p hsa-miR-17-5p hsa-miR-181a-5p hsa-miR-181b-5p hsa-miR-181c-5p hsa-miR-181d-5p hsa-miR-1827 hsa-miR-1909-3p hsa-miR-190a-3p hsa-miR-193a-5p hsa-miR-193b-3p hsa-miR-196a-3p hsa-miR-197-3p hsa-miR-200c-5p hsa-miR-204-5p hsa-miR-208a-5p hsa-miR-208b-5p hsa-miR-20a-5p hsa-miR-20b-5p hsa-miR-211-5p hsa-miR-2110 hsa-miR-2116-3p
hsa-miR-214-5p hsa-miR-216a-5p hsa-miR-218-5p hsa-miR-22-5p hsa-miR-224-5p hsa-miR-2276-3p hsa-miR-23a-3p hsa-miR-23b-3p hsa-miR-23c hsa-miR-24-3p hsa-miR-2681-5p hsa-miR-2682-3p hsa-miR-301a-3p hsa-miR-301b-3p hsa-miR-3064-5p hsa-miR-3074-5p hsa-miR-30b-3p hsa-miR-30c-1-3p hsa-miR-30c-2-3p hsa-miR-3120-5p hsa-miR-3121-3p hsa-miR-3122 hsa-miR-3123 hsa-miR-3135a hsa-miR-3135b
hsa-miR-3136-5p hsa-miR-3147 hsa-miR-3150a-3p hsa-miR-3153 hsa-miR-3162-5p hsa-miR-3163 hsa-miR-3187-5p hsa-miR-3190-5p hsa-miR-3200-5p hsa-miR-320e hsa-miR-325 hsa-miR-331-3p hsa-miR-335-5p hsa-miR-339-5p hsa-miR-34b-3p hsa-miR-3609 hsa-miR-3612 hsa-miR-3614-5p hsa-miR-3651 hsa-miR-3652 hsa-miR-3663-5p hsa-miR-3664-5p hsa-miR-3666 hsa-miR-3672 hsa-miR-3675-3p
hsa-miR-3682-3p hsa-miR-3689a-3p hsa-miR-3689b-3p hsa-miR-3689c hsa-miR-3714 hsa-miR-381-5p hsa-miR-383-3p hsa-miR-3910 hsa-miR-3913-5p hsa-miR-3918 hsa-miR-3925-5p hsa-miR-3928-5p hsa-miR-3929 hsa-miR-3976 hsa-miR-3977 hsa-miR-410-3p hsa-miR-4262 hsa-miR-4265 hsa-miR-4271 hsa-miR-4284 hsa-miR-4287 hsa-miR-4289 hsa-miR-4292 hsa-miR-4295 hsa-miR-4296
hsa-miR-4308 hsa-miR-4311 hsa-miR-4322 hsa-miR-4326 hsa-miR-4425 hsa-miR-4430 hsa-miR-4439 hsa-miR-4443 hsa-miR-4455 hsa-miR-4466 hsa-miR-4469 hsa-miR-4477b hsa-miR-4478 hsa-miR-4505 hsa-miR-450a-1-3p hsa-miR-450a-2-3p hsa-miR-450a-5p hsa-miR-4524a-3p hsa-miR-4524b-3p hsa-miR-4527 hsa-miR-454-3p hsa-miR-454-5p hsa-miR-4635 hsa-miR-4638-5p hsa-miR-4639-5p
hsa-miR-4649-3p hsa-miR-4659a-3p hsa-miR-4659b-3p hsa-miR-4662a-5p hsa-miR-4667-3p hsa-miR-4684-5p hsa-miR-4685-3p hsa-miR-4696 hsa-miR-4705 hsa-miR-4713-5p hsa-miR-4714-5p hsa-miR-4722-3p hsa-miR-4722-5p hsa-miR-4725-3p hsa-miR-4728-5p hsa-miR-4736 hsa-miR-4737 hsa-miR-4739 hsa-miR-4756-5p hsa-miR-4763-3p hsa-miR-4763-5p hsa-miR-4768-3p hsa-miR-4769-3p hsa-miR-4772-3p hsa-miR-4786-5p
hsa-miR-4794 hsa-miR-4796-3p hsa-miR-485-5p hsa-miR-494-3p hsa-miR-5001-3p hsa-miR-5011-5p hsa-miR-504-3p hsa-miR-504-5p hsa-miR-505-5p hsa-miR-506-3p hsa-miR-508-5p hsa-miR-510-3p hsa-miR-514a-5p hsa-miR-516a-3p hsa-miR-5189-3p hsa-miR-5189-5p hsa-miR-519d-3p hsa-miR-526b-3p hsa-miR-526b-5p hsa-miR-532-3p hsa-miR-539-5p hsa-miR-541-3p hsa-miR-545-5p hsa-miR-548ah-5p hsa-miR-550a-3p
hsa-miR-550b-3p hsa-miR-556-3p hsa-miR-5584-5p hsa-miR-5585-3p hsa-miR-5589-5p hsa-miR-5693 hsa-miR-5787 hsa-miR-599 hsa-miR-605-5p hsa-miR-6077 hsa-miR-6083 hsa-miR-612 hsa-miR-6132 hsa-miR-624-5p hsa-miR-628-3p hsa-miR-650 hsa-miR-6500-3p hsa-miR-6503-5p hsa-miR-6504-5p hsa-miR-6511b-5p hsa-miR-6512-3p hsa-miR-6513-5p hsa-miR-6514-3p hsa-miR-652-5p hsa-miR-654-5p
hsa-miR-656-3p hsa-miR-664a-3p hsa-miR-664a-5p hsa-miR-665 hsa-miR-6720-5p hsa-miR-6722-3p hsa-miR-6722-5p hsa-miR-6727-3p hsa-miR-6733-5p hsa-miR-6736-3p hsa-miR-6739-5p hsa-miR-6747-3p hsa-miR-675-5p hsa-miR-6753-3p hsa-miR-6759-5p hsa-miR-6760-5p hsa-miR-6763-5p hsa-miR-6772-5p hsa-miR-6776-5p hsa-miR-6779-5p hsa-miR-6780a-5p hsa-miR-6780b-5p hsa-miR-6781-3p hsa-miR-6785-5p hsa-miR-6787-3p
hsa-miR-6788-5p hsa-miR-6791-5p hsa-miR-6796-5p hsa-miR-6799-5p hsa-miR-6802-5p hsa-miR-6806-3p hsa-miR-6808-5p hsa-miR-6810-5p hsa-miR-6811-3p hsa-miR-6811-5p hsa-miR-6815-5p hsa-miR-6817-5p hsa-miR-6823-5p hsa-miR-6832-3p hsa-miR-6836-5p hsa-miR-6842-3p hsa-miR-6847-3p hsa-miR-6849-3p hsa-miR-6857-5p hsa-miR-6860 hsa-miR-6864-3p hsa-miR-6865-5p hsa-miR-6873-5p hsa-miR-6874-5p hsa-miR-6875-3p
hsa-miR-6883-5p hsa-miR-6884-5p hsa-miR-6885-3p hsa-miR-6888-3p hsa-miR-6890-3p hsa-miR-6892-3p hsa-miR-6893-5p hsa-miR-6894-3p hsa-miR-6895-5p hsa-miR-7106-5p hsa-miR-7107-3p hsa-miR-7150 hsa-miR-7160-5p hsa-miR-766-3p hsa-miR-769-5p hsa-miR-7843-3p hsa-miR-7847-3p hsa-miR-7848-3p hsa-miR-7850-5p hsa-miR-7856-5p hsa-miR-7977 hsa-miR-8079 hsa-miR-8080 hsa-miR-8087 hsa-miR-887-5p
hsa-miR-891b hsa-miR-93-5p hsa-miR-939-3p hsa-miR-940 hsa-miR-941 hsa-miR-943 hsa-miR-9500 hsa-miR-98-5p

microRNA set: arylsulfatase activity (GO:0004065)
